# Kushenol A

Organism: Homo sapiens
Source: DSigDB
Evidence: ChEMBL activity

Targets (1):
- BACE1 (beta-secretase 1)
